GO term: negative regulation of receptor internalization
Species: Mus musculus
Database: Gene Ontology annotations
Description: Any process that stops, prevents, or reduces the frequency, rate or extent of receptor internalization.
Identifier: GO:0002091
Synonyms: down regulation of receptor internalization; down-regulation of receptor internalization; downregulation of receptor internalization
Parent terms: is a regulation of receptor internalization; is a negative regulation of receptor-mediated endocytosis
Regulates: negatively regulates receptor internalization
Child terms with annotated genes: negative regulation of G protein-coupled receptor internalization (2)
Aspect: biological process
Evidence codes: IBA biological aspect of ancestor; IEA electronic annotation; IGI genetic interaction; ISO sequence orthology; ISS sequence or structural similarity

Genes annotated directly (10):
- Anxa2 (annexin A2): involved in, IEA
- Atxn2 (ataxin 2): involved in, ISO
- Dlg4 (discs large MAGUK scaffold protein 4): involved in, ISS; ISO
- Fmr1 (fragile X messenger ribonucleoprotein 1): involved in, ISO
- Lrpap1 (low density lipoprotein receptor-related protein associated protein 1): involved in, IBA; IEA; ISO
- Lrrtm1 (leucine rich repeat transmembrane neuronal 1): acts upstream of or within, IGI with Lrrtm2 (occurs in neuron; negatively regulates receptor internalization; has input Gria1) PMID:23931994
- Lrrtm2 (leucine rich repeat transmembrane neuronal 2): acts upstream of or within, IGI with Lrrtm1 (occurs in neuron; has input Gria1) PMID:23931994
- Mtmr2 (myotubularin related protein 2): involved in, ISO; IEA
- Pcsk9 (proprotein convertase subtilisin/kexin type 9): involved in, IEA; ISO
- Rin3 (Ras and Rab interactor 3): acts upstream of or within, ISO

Genes annotated directly: involved in, ISS; IEA; ISO (5):
Ankrd13a Ankrd13b Ankrd13d Sdcbp Wdr54

Further genes annotated to more specific terms (2):
- Ubqln2 (ubiquilin 2)
- Necab2 (N-terminal EF-hand calcium binding protein 2)
